Organism: Homo sapiens
Source: ChEA3, GTEx co-expression library
Content: the 300 genes whose expression follows the factor's most closely across GTEx samples

Co-expressed genes (300):
MRPS24, NDUFB10, MDH2, NDUFV3, ATP5F1D, NDUFB9, C19orf47, PSMB6, MRPS7, EMC6, MACROD1, PRADC1, MRPL38, UQCRC1, MRPS9, MTLN, NDUFS6, COX10, MRPL15, TRPT1, UQCRFS1, NDUFB11, COX5A, SPAG7, CYC1,
ECSIT, NDUFA6, TRIM54, PLPP7, MRPL2, SAMM50, PACSIN3, NDUFS7, NDUFA12, PTGES3L, EIF3K, NDUFV2, NDUFA7, UBAC1, CHCHD3, COPS5, NDUFB7, LRRC47, ATP5PD, ENDOG, COQ9, ACTN2, COX8A, COX7A1, ESRRA,
HIGD2A, UQCR10, TNNC1, CHCHD4, OGDH, POLDIP2, MRPS18B, TIMM44, NDUFS4, IDH2, SMIM26, CHCHD10, COX6A2, SRL, VDAC1, PSMB5, PSMD7, MRPS17, AFG3L2, VDAC2, MRPS33, ZNF768, COX5B, RAD23A, MRPL58,
TMEM143, NDUFA9, POPDC3, OBSCN, HAX1, SLC25A11, PROB1, COX6B1, PDHX, UQCR11, TCAP, FITM1, TIMM8B, MRPL21, MICOS13, PSMC3, PFKM, ASB10, MYO18B, MB, NDUFC1, UNC45B, ANKRD9, COX7B, DMAC1,
NDUFB4, MYOM1, KEAP1, PPP2R3B, MRPS18A, MALSU1, ATP5MC1, GTF3C6, MYPN, PGM1, MRPL12, MRPL20, DCAF6, RNFT1-DT, ATP5PO, ATP5PF, AIMP2, UQCRC2, ATP5MC2, AK1, RPL3L, RPP25L, SDHB, HADHA, SGCG,
BZW2, MYOM3, SLC25A26, ASB2, ALPK3, NIPSNAP2, EIF2B3, FUNDC2, RBM24, SMYD1, PTGES2, GOT2, COA8, TRDN, NDUFV1, TMEM11, ANAPC11, NDUFB3, ENO3, MRM3, MRPL46, CAV3, CS, GYS1, FASTKD4,
MFN2, CMYA5, PERM1, IMMT, TACC2, GADD45GIP1, MRPL14, STYXL2, KGD4, UQCRQ, FXR2, RPUSD4, NRAP, UQCC2, ALKBH5, CKMT2, SLIRP, ANO5, MRPL36, NDUFS8, RP9, FMC1, HADHB, HCCS, POPDC1-AS1,
ASB11, NDUFAB1, PRKN, FAF1, SLC25A4, SMPX, SH3BGR, POLR2J, RPP14, C15orf61, NDUFS3, PDHA1, ADRM1, UBE2D4, PSMD3, MRPL34, PRKAA2, MRPS16, VDAC3, NDUFAF5, STOML2, UBL4A, ACO2, NDUFA8, UTP11,
ALDOA, GNPAT, MAPKAPK3, LDB3, ECI1, CYB5R1, TIMM21, LMOD3, TMEM126A, ART3, CAND2, COX7C, ZNF106, LRRC2, PDE4DIP, NFE2L1, MYOM2, SDHA, NDUFB2, SGCA, ATP5MK, ATP5MF, PSMD8, MRPS2, MLYCD,
MRPL40, CKM, TAF12-DT, PDHB, ADSS1, RTN4IP1, SLC2A4, MRPL37, XTBD1, CISD1, CIAO2B, NDUFS2, CLPP, ATP2A2, FH, ALPK2, LMOD2, DNAJC19, HRC, RILPL1, CUL4A, ADPRHL1, POPDC1, ZC3HC1, RPUSD3,
TIMMDC1, TACO1, MRPS30, PSMC1, USP13, MCAT, NDUFA1, SYNPO2L, TIMM29, KBTBD12, APOBEC2, ADSL, DNAJB6, ATP5ME, DUSP13B, KPNA4, COX17, COQ8A, PDCD2L, BCL2L13, KCNJ11, NDUFA2, ECH1, MRPS10, NDUFB5,
DNAJA3, NDUFA13, KARS1, MRPL27, GTF3A, TXLNB, NDUFS1, MRPL51, DMAC2, BTBD1, SLC25A12, MRPS15, ILRUN, AKT1S1, TIMM50, CFAP61, HSPB3, EYA4, VPS4A, RAB12, GTPBP8, LRRC39, MAPDA, DVL1, PRKAG1

Transcription factor: THAP4 (THAP domain containing 4)
